Organism: Homo sapiens
Source: Harmonizome dataset GO Biological Process Annotations 2023
Set type: biological process
Association: gene-biological process associations from curated gene annotations
Measurement: association by literature curation

Genes (74):
- NUDT21 (nudix hydrolase 21)
- CBR4 (carbonyl reductase 4)
- SYCP1 (synaptonemal complex protein 1)
- CBY1 (chibby 1, beta catenin antagonist)
- MS4A1 (membrane spanning 4-domains A1)
- TRPA1 (transient receptor potential cation channel subfamily A member 1)
- KRT1 (keratin 1)
- ACACB (acetyl-CoA carboxylase beta)
- HSD17B8 (hydroxysteroid 17-beta dehydrogenase 8)
- AQP2 (aquaporin 2)
- CLU (clusterin)
- GNMT (glycine N-methyltransferase)
- ALDH1A2 (aldehyde dehydrogenase 1 family member A2)
- KCNJ2 (potassium inwardly rectifying channel subfamily J member 2)
- ACACA (acetyl-CoA carboxylase alpha)
- PKD2L1 (polycystin 2 like 1, transient receptor potential cation channel)
- KIF25 (kinesin family member 25)
- ME1 (malic enzyme 1)
- CPSF6 (cleavage and polyadenylation specific factor 6)
- CRYZ (crystallin zeta)
- PKD2 (polycystin 2, transient receptor potential cation channel)
- KCNC1 (potassium voltage-gated channel subfamily C member 1)
- TRPM4 (transient receptor potential cation channel subfamily M member 4)
- MAT1A (methionine adenosyltransferase 1A)
- THG1L (tRNA-histidine guanylyltransferase 1 like)
- CUTC (cutC copper transporter)
- FARSB (phenylalanyl-tRNA synthetase subunit beta)
- ACOT13 (acyl-CoA thioesterase 13)
- AQP5 (aquaporin 5)
- RYR3 (ryanodine receptor 3)
- AQP10 (aquaporin 10)
- KRT10 (keratin 10)
- USP16 (ubiquitin specific peptidase 16)
- SHMT2 (serine hydroxymethyltransferase 2)
- HSD17B10 (hydroxysteroid 17-beta dehydrogenase 10)
- AQP4 (aquaporin 4)
- ALDH9A1 (aldehyde dehydrogenase 9 family member A1)
- SNCA (synuclein alpha)
- FARSA (phenylalanyl-tRNA synthetase subunit alpha)
- SSBP1 (single stranded DNA binding protein 1)
- APIP (APAF1 interacting protein)
- SOD2 (superoxide dismutase 2)
- HOMER1 (homer scaffold protein 1)
- MCOLN1 (mucolipin TRP cation channel 1)
- DEFA5 (defensin alpha 5)
- PKD1 (polycystin 1, transient receptor potential channel interacting)
- KCNC3 (potassium voltage-gated channel subfamily C member 3)
- SAMHD1 (SAM and HD domain containing deoxynucleoside triphosphate triphosphohydrolase 1)
- CPSF7 (cleavage and polyadenylation specific factor 7)
- OXA1L (OXA1L mitochondrial inner membrane insertase)
- HCN1 (hyperpolarization activated cyclic nucleotide gated potassium channel 1)
- FKRP (fukutin related protein)
- ALDH1A3 (aldehyde dehydrogenase 1 family member A3)
- GOLGA2 (golgin A2)
- TK1 (thymidine kinase 1)
- ALDOA (aldolase, fructose-bisphosphate A)
- SHMT1 (serine hydroxymethyltransferase 1)
- GRIN1 (glutamate ionotropic receptor NMDA type subunit 1)
- APLP2 (amyloid beta precursor like protein 2)
- TRPV1 (transient receptor potential cation channel subfamily V member 1)
- UPB1 (beta-ureidopropionase 1)
- TRPV5 (transient receptor potential cation channel subfamily V member 5)
- CTH (cystathionine gamma-lyase)
- B2M (beta-2-microglobulin)
- TNPO1 (transportin 1)
- OSBPL2 (oxysterol binding protein like 2)
- GLS (glutaminase)
- GBP5 (guanylate binding protein 5)
- RYR1 (ryanodine receptor 1)
- HPRT1 (hypoxanthine phosphoribosyltransferase 1)
- HLA-DRB1 (major histocompatibility complex, class II, DR beta 1)
- TDO2 (tryptophan 2,3-dioxygenase)
- GRIN2B (glutamate ionotropic receptor NMDA type subunit 2B)
- KCNJ12 (potassium inwardly rectifying channel subfamily J member 12)

Gene set: protein tetramerization
The formation of a protein tetramer, a macromolecular structure consisting of four noncovalently associated identical or nonidentical subunits. (Gene Ontology, GO_0051262)
Link: http://amigo.geneontology.org/amigo/term/GO_0051262
